Organism: Homo sapiens
Source: Harmonizome dataset Pathway Commons Protein-Protein Interactions
Set type: interacting protein
Association: protein-protein associations from low-throughput or high-throughput protein-protein interaction data
Measurement: association by data aggregation

Genes (11):
BAMBI, FKBP1A, HRAS, MAP3K7, MAP3K7CL, NRAS, RRAS, SMAD1, SMAD2, SMAD3, SMAD9

Set: BMP8A
bone morphogenetic protein 8a.  (NCBI Entrez Gene Database, 353500)
Link: http://www.ncbi.nlm.nih.gov/gene/353500
